bud
Homo sapiens, Harmonizome dataset GeneRIF Biological Term Annotations

Any small part of the embryo or adult metazoon more or less resembling the bud of a plant and presumed to have potential for growth and differentiation. (BRENDA Tissue and Enzyme Source Ontology, BTO_0001639)

Set type: biological term
Association: gene-biological term associations from literature-supported statements describing functions of genes
Measurement: association by literature curation

Genes (38):
AP2B1, CA6, CD36, CDH3, CHUK, FFAR4, FGFR2, FRAS1, FREM1, FREM2, GDNF, GLI1, GREM1, GRIP1, ITGA3, ITGA5, ITGA6, ITGA8, KCNQ1, KDR, LEF1, LOC647859, LRSAM1, NKX2-5, PAX2,
PICALM, PRKN, RET, SALL1, SHH, TAS1R1, TAS2R46, TFAP2A, TGFB2, TP63, TUFT1, VEGFA, WNT1
